Organism: Homo sapiens
Source: Enrichr library Rummagene signatures
Set type: gene sets mined from supplementary tables of open-access papers
Resource: https://rummagene.com/

Labelled up (14):
DOT1L, WNT7A, HDAC1, GSK3B, TGFB2, MMP9, CDKN1A, LAMA3, GNG11, NME1, WNT11, KLF8, FN1, VEGFC

Set: PMC6859500-mmc3.xls-up 3H Vs 0h-Unnamed 13
Study: PMC6859500
